Factor: RPA1 (replication protein A1)
Species: Homo sapiens
Database: GTRD 20.06
Method: at least one ChIP-seq meta-cluster of the factor in the promoter, -1000 to +100 bp from the transcription start site

Bound genes (87):
- AARSD1 (alanyl-tRNA synthetase domain containing 1)
- ABR (ABR activator of RhoGEF and GTPase)
- AC008738.1
- AC108134.2
- AFAP1 (actin filament associated protein 1)
- AGBL5 (AGBL carboxypeptidase 5)
- AGBL5-AS1 (AGBL5 antisense RNA 1)
- B4GAT1 (beta-1,4-glucuronyltransferase 1)
- BRF2 (BRF2 general transcription factor IIIB subunit)
- CASP9 (caspase 9)
- CSNK1G3 (casein kinase 1 gamma 3)
- DNAJC16 (DnaJ heat shock protein family (Hsp40) member C16)
- EEF1A1 (eukaryotic translation elongation factor 1 alpha 1)
- ENSG00000215154
- ENSG00000225760
- ENSG00000230021
- ENSG00000230530
- ENSG00000248925
- ENSG00000250519
- ENSG00000263963
- ENSG00000269038
- GRN (granulin precursor)
- GTPBP1 (GTP binding protein 1)
- HSPA6 (heat shock protein family A (Hsp70) member 6)
- HTR5A (5-hydroxytryptamine receptor 5A)
- ITGA3 (integrin subunit alpha 3)
- KPNA7 (karyopherin subunit alpha 7)
- LINC01513
- LOC646012 (aurora kinase A interacting protein 1 pseudogene)
- LRP3 (LDL receptor related protein 3)
- MCRIP2 (MAPK regulated corepressor interacting protein 2)
- METTL26 (methyltransferase like 26)
- MIR7-3 (microRNA 7-3)
- MIR7-3HG (MIR7-3 host gene)
- MT-CYB (mitochondrially encoded cytochrome b)
- MT-ND1 (mitochondrially encoded NADH dehydrogenase 1)
- MT-ND3 (mitochondrially encoded NADH dehydrogenase 3)
- MT-ND4 (mitochondrially encoded NADH dehydrogenase 4)
- MT-ND4L (mitochondrially encoded NADH 4L dehydrogenase)
- MT-ND6 (mitochondrially encoded NADH dehydrogenase 6)
- MT-RNR1 (mitochondrially encoded 12S RNA)
- MT-RNR2 (mitochondrially encoded 16S RNA)
- MT-TA (mitochondrially encoded tRNA alanine)
- MT-TC (mitochondrially encoded tRNA cysteine)
- MT-TD (mitochondrially encoded tRNA aspartic acid)
- MT-TE (mitochondrially encoded tRNA glutamic acid)
- MT-TF (mitochondrially encoded tRNA phenylalanine)
- MT-TL1 (mitochondrially encoded tRNA leucine 1 (UUA/G))
- MT-TN (mitochondrially encoded tRNA asparagine)
- MT-TP (mitochondrially encoded tRNA proline)
- MT-TR (mitochondrially encoded tRNA arginine)
- MT-TT (mitochondrially encoded tRNA threonine)
- MT-TV (mitochondrially encoded tRNA valine)
- MT-TY (mitochondrially encoded tRNA tyrosine)
- MTCO3P12 (MT-CO3 pseudogene 12)
- MTND5P11 (MT-ND5 pseudogene 11)
- NCOA7 (nuclear receptor coactivator 7)
- NOSIP (nitric oxide synthase interacting protein)
- P2RX6 (purinergic receptor P2X 6)
- PDCD6 (programmed cell death 6)
- POLR3E (RNA polymerase III subunit E)
- PPP6R3 (protein phosphatase 6 regulatory subunit 3)
- PRRG2 (proline rich and Gla domain 2)
- RNVU1-15 (RNA, variant U1 small nuclear 15)
- RPA1 (replication protein A1)
- RSU1 (Ras suppressor protein 1)
- SACM1L (SAC1 like phosphatidylinositide phosphatase)
- SCRT1 (scratch family transcriptional repressor 1)
- SEZ6 (seizure related 6 homolog)
- SF1 (splicing factor 1)
- SLC11A2 (solute carrier family 11 member 2)
- SNAP25-AS1 (SNAP25 antisense RNA 1)
- TGFB1 (transforming growth factor beta 1)
- TIMM29 (translocase of inner mitochondrial membrane 29)
- TMEM102 (transmembrane protein 102)
- TMEM91 (transmembrane protein 91)
- TOMM40 (translocase of outer mitochondrial membrane 40)
- TUBA3FP
- VTRNA1-1 (vault RNA 1-1)
- VTRNA1-2 (vault RNA 1-2)
- VTRNA1-3 (vault RNA 1-3)
- WDR1 (WD repeat domain 1)
- YIPF2 (Yip1 domain family member 2)
- YJU2B (YJU2 splicing factor homolog B)
- ZNF574 (zinc finger protein 574)
- ZNF580 (zinc finger protein 580)
- ZNF581 (zinc finger protein 581)
